# Lindsay Burn syndrome

Organism: Homo sapiens
Source: Enrichr library Rare Diseases AutoRIF ARCHS4 Predictions
Set type: genes associated with a disease
Resource: https://amp.pharm.mssm.edu/geneshot/

Genes (200):
MTO1 ING5 ASPSCR1 ZNF793 DHRS2 C3 HERC2P5 KLHL33 TMEM181 NEDD4 HNRNPA3P6 ITIH2 HNF4A SERPINF2 MLXIPL NPFFR1 ASGR2 MOGAT3 C4B_2 FAM221A ITIH3 AHSG HYAL1 EHBP1 ADGRG6
ALDH7A1 PEG3 SP5 ANKS4B C2orf72 CHDH ERBB3 UGT2B10 FREM1 DGKK SOAT2 SLC35E1 AFP C5 CCDC183 BPIFB2 CACNA1A PEX26 F5 HPN RELN FGG FGFR4 L2HGDH FRAS1
C4A MST1P2 SERPINA7 ASPA TFAP4 MTHFD2P1 SLC13A5 RP11-10O17.1 ZBTB8OSP1 SAG FGL1 CA5A ZNF587 RAB17 KLB AP4S1 HLF SERPINA5 PLCXD1 HNRNPM PGPEP1 ACSS3 RP11-903H12.5 RP11-404G16.2 SMLR1
PIGZ MCF2L2 GPT2 APOH ZBTB20 MIA2 KPNA5 ABCC6 UNC93A SPIRE2 ZNF26 AMBP RHBG NPAS2 AGFG2 C2 SCLY VWCE IGF2 PDE4C OPA3 CP IGSF1 HNRNPA1P54 SLC36A2
DUSP9 ALB SPTLC3 ZBTB8B C15orf40 EPO MAVS COL27A1 TSLIG3C MPV17L RPS6KA5 MYORG LPIN3 CFI RP11-286N22.8 SERPINA11 LGR5 ZNF556 HINFP RP11-307A17.2 GPR35 SEMA4G FMO5 ABCC2 TF
PNN C4BPB SLC9A4 SOX13 AFMID CPEB1 PGBD4 CRYAA F10 ZNF445 GATD1 SEC23A NKD1 TMEM212 WNK4 APOM SERPIND1 TM4SF5 POLR1G AGT NOTUM SLC39A14 FABP1 SLC22A31 METTL21A
HNRNPA2B1 ASGR1 HERC2P8 RSPH3 MATN3 C5AR2 NEDD9 GK5 SLC35E3 TRIM41 A2M MST1 EML4 ZBTB8A CRLF1 WDR59 ISM2 PROC IGFBP1 ARID3A CACNA1D SCAND2P PIPOX PHKA2 OPHN1
ZNF763 DQX1 NR0B2 RPS6KA3 NEDD4L F2 C4orf36 RILPL1 PCDHB1 NASP CYSLTR1 TGFBR3 RNF215 ZKSCAN3 AGMAT APOB GEMIN6 APOA2 ETFB RDH13 ETV4 ZNF891 SERPINA1 PRODH2 TRIM72
